# Mrpl45

Organism: Mus musculus
Source: miEAA, miRTarBase mature

microRNAs (15):
mmu-miR-1199-5p, mmu-miR-125b-2-3p, mmu-miR-193a-3p, mmu-miR-193b-3p, mmu-miR-1955-5p, mmu-miR-26a-5p, mmu-miR-26b-5p, mmu-miR-3087-3p, mmu-miR-3089-5p, mmu-miR-3090-3p, mmu-miR-3110-5p, mmu-miR-5125, mmu-miR-710, mmu-miR-871-3p, mmu-miR-873a-5p
